Organism: Mus musculus
Source: miEAA, miRWalk GO mature

microRNAs (1):
mmu-miR-370-3p

microRNA set: GO2000279 negative regulation of dna biosynthetic process
